GO term: regulation of cargo loading into COPII-coated vesicle
Species: Mus musculus
Database: Gene Ontology annotations
Description: Any process that modulates the frequency, rate or extent of cargo loading into COPII-coated vesicle.
Identifier: GO:1901301
Synonyms: regulation of cargo loading into COPII vesicle; regulation of cargo selection into COPII-coated vesicle
Parent terms: is a regulation of intracellular transport
Regulates: regulates COPII-coated vesicle cargo loading
Child terms with annotated genes: negative regulation of cargo loading into COPII-coated vesicle (2)
Aspect: biological process
Evidence codes: IEA electronic annotation; IMP mutant phenotype; ISO sequence orthology

Genes annotated directly (3):
- Sar1a (secretion associated Ras related GTPase 1A): acts upstream of or within, IMP PMID:19966784
- Tmed2 (transmembrane p24 trafficking protein 2): involved in, IEA; ISO
- Sec24b (SEC24 homolog B, COPII coat complex component): acts upstream of or within, IMP PMID:19966784

Further genes annotated to more specific terms (1):
Insig1
